Phenotype: small prostate gland anterior lobe
Species: Mus musculus
Database: Mouse Genome Informatics, Mammalian Phenotype annotations of single-gene genotypes
Description: reduced size of the rodent prostate lobe that appears as a thin tubular structure, attached to the lesser curvature of the paired seminal vesicles
Identifier: MP:0000664
Synonyms: decreased prostate gland anterior lobe size; small AP; small coagulating gland
Parent terms: is a abnormal prostate gland anterior lobe morphology
Child terms with annotated genes: decreased prostate gland anterior lobe weight (2)

Genes whose perturbation gives this phenotype (5):
- Fkbp4 (FK506 binding protein 4): Fkbp4<tm1Dvds>/Fkbp4<tm1Dvds> PMID:15831525
- Hoxa10 (homeobox A10): Hoxa10<tm1Rilm>/Hoxa10<tm1Rilm> PMID:9915571
- Lhcgr (luteinizing hormone/choriogonadotropin receptor): Lhcgr<tm1Hht>/Lhcgr<tm1Hht> PMID:15514086
- Nkx3-1 (NK3 homeobox 1): Nkx3-1<tm1Hha>/Nkx3-1<tm1Hha> PMID:10906459; Nkx3-1<tm1Siz>/Nkx3-1<tm1Siz> PMID:11002344
- Srd5a2 (steroid 5 alpha-reductase 2): Srd5a2<tm1Mahe>/Srd5a2<tm1Mahe> PMID:11606430

Further genes annotated to more specific terms (2):
- Ar (androgen receptor)
- Ahr (aryl-hydrocarbon receptor)
